Disease: Neonatal Abstinence Syndrome
Species: Homo sapiens
Database: DisGeNET, all sources
UMLS: C0027609
Class: Disease or Syndrome

Score 0.3 or more (1):
ABCB1

Score below 0.1, mostly text-mined (8):
OPRM1, COMT, OPRK1, PNOC, BDNF, CYP2B6, INSRR, NUCB2
